Organism: Homo sapiens
Source: miEAA, NPInter mature

microRNAs (2):
hsa-miR-613 hsa-miR-382-5p

microRNA set: NONHSAG054575
